# pancreatic D cell differentiation

Organism: Danio rerio
Source: Gene Ontology annotations
Aspect: biological process
Evidence codes: IMP mutant phenotype; ISS sequence or structural similarity

The process in which relatively unspecialized cells acquire specialized structural and functional features that characterize a pancreatic delta cell. A delta cell is a cell of the pancreas that produces somatostatin.

Genes annotated directly (3):
- cdx4 (caudal type homeobox 4): acts upstream of or within, IMP PMID:28327131
- pax6b (paired box 6b): acts upstream of or within, IMP PMID:20177065; IMP PMID:32867764
- rfx6 (regulatory factor X, 6): involved in, ISS

Further genes annotated to more specific terms (1):
isl1a

Identifier: GO:0003311
Synonyms: pancreatic delta cell differentiation
Parent terms: is a intestinal type D enteroendocrine cell differentiation; part of endocrine pancreas development
Child terms with annotated genes: pancreatic D cell development (1)
